CAY10698
Homo sapiens, Probes & Drugs

Targets (5):
- GAA (alpha glucosidase): biochemical pActivity 5.25
- MAPK1 (mitogen-activated protein kinase 1): biochemical pActivity 4.8
- ALOX12 (arachidonate 12-lipoxygenase, 12S type): biochemical pActivity 5.29
- LMNA (lamin A/C): biochemical pActivity 4.75
- ALDH1A1 (aldehyde dehydrogenase 1 family member A1): biochemical pActivity 4.4
